Organism: Mus musculus
Source: Gene Ontology annotations
Aspect: biological process
Evidence codes: IEA electronic annotation; ISO sequence orthology; ISS sequence or structural similarity

Genes annotated directly (4):
- Bckdha (branched chain ketoacid dehydrogenase E1, alpha polypeptide): involved in, ISS; ISO
- Bckdhb (branched chain ketoacid dehydrogenase E1, beta polypeptide): involved in, ISS; IEA; ISO
- Dbt (dihydrolipoamide branched chain transacylase E2): involved in, ISS; IEA; ISO
- Dld (dihydrolipoamide dehydrogenase): involved in, IEA; ISO

GO term: branched-chain alpha-keto acid decarboxylation to branched-chain acyl-CoA
The chemical reactions and pathways resulting in the formation of a branched-chain acyl-CoA by the oxidative decarboxylation of a branched-chain alpha-keto acid derived from L-leucine, L-isoleucine or L-valine. This pathway comprises a series of three reactions carried out by a multisubunit complex called the 'branched-chain alpha-keto acid dehydrogenase complex', even though branched-chain alpha-keto acid dehydrogenase activity describes only one of those reactions. The combination of the three reactions can be summarized as: 3-methyl-2-oxobutanoate + coenzyme A + NAD+ -> branched-chain acyl-CoA + CO2 + NADH. Specific substrates include 3-methyl-2-oxobutanoate (a transamination product of L-valine), (S)-3-methyl-2-oxopentanoate (a transamination product of L-isoleucine) and 4-methyl-2-oxopentanoate (a transamination product of L-leucine), which generate the products 2-methylpropanoyl-CoA, 2-methylbutanoyl-CoA and 3-methylbutanoyl-CoA, respectively.
Identifier: GO:0120552
Synonyms: branched-chain 2-oxo acid dehydrogenase system; branched-chain alpha-keto acid dehydrogenase system
Parent terms: is a carboxylic acid metabolic process; is a fatty-acyl-CoA metabolic process; part of branched-chain amino acid catabolic process
